Organism: Homo sapiens
Source: Enrichr library Rummagene signatures
Set type: gene sets mined from supplementary tables of open-access papers
Resource: https://rummagene.com/

Labelled up (195):
CLCC1, ADCK1, ACTB, RNF14, EBF1, IFITM2, IL1B, SLC4A1, DENND5A, LACTB2, ARPP19, FCGR2B, RECQL5, GZMA, LXN, TNXA, CD74, KCNA4, HS3ST1, IRF5, PRR5, POU3F2, BLK, MXD4, MAN2A1,
ZC3H12C, CUZD1, MAD2L1BP, MBD4, IL1RN, IL18RAP, CD244, MRPS24, C1QTNF12, GABARAPL3, CDCA8, HK2, CD40, ENTPD1, EGR2, LYL1, LY86, MED12L, RPL30, MRPS15, ZPBP, SMC4, LMO2, RPS6KB1, KLRD1,
TTC14, KMT2A, SVIL, RORA, ENTPD2, GNAI2, AURKB, BLNK, PPL, WASF2, BATF3, ANXA7, MTMR1, EMP1, PABPN1, MFHAS1, MEMO1, GZMH, GABARAPL1, SLPI, CDKN1A, PIAS3, ANXA1, CMC2, IGF1R,
MYADM, KMT2E, FAM8A1, CD9, AMFR, GJA3, VPREB3, ANXA4, CHEK2, NAPSA, VMP1, SORBS1, CD22, CD81, WNK2, MTNR1A, CCDC28B, CXCR5, CXXC5, SWAP70, ADCY6, GOLGA7, ITGAV, ID2, TCF4,
FOXA3, CXCR2, RHD, AK3, ALDH2, FADS1, KLRG1, HDC, LGALS3, AHRR, CCR6, CD19, PPP3CA, ANXA2P2, HSPA2, ADAM8, IMPA1, TNXB, CFP, RBX1, CTSA, MECR, PRKCB, PAM16, ANXA2,
TWSG1, TNFRSF8, LAMC1, AHNAK, CD38, KIF22, CD180, CD79B, CASP3, FAM89B, RECQL, RGS5, GZMB, PHF13, PSMD8, GMFG, RALY, GPD2, RSU1, TIMM10, FCGR2A, CCR2, JARID2, RYR1, MYB,
PTGER3, TBR1, IRF8, APOBEC1, HS2ST1, CARHSP1, P3H4, FCGR2C, LAT2, PLXNB2, MYL4, DSPP, ENTPD6, CD86, CD47, MTM1, HHEX, LITAF, RHCE, POU2AF1, S100A8, GALNT3, RGL1, TBCE, SYK,
ENPP1, KRTCAP2, EEA1, IFITM3, CCL1, CHD7, IDH3A, CREBRF, KPNA2, IL4I1, CD4, FANCM, DOCK5, HP, CCDC93, CLPS, LAPTM5, HPR, CMBL, ALCAM

Gene list: PMC8589447-elife-70989-fig6-figsupp1-data1.xlsx-Figure 6-FS1-source Data 1-KAECH DAY15 EFF VS MEMORY CD8 TCELL UP
Study: PMC8589447
